GO term: adult walking behavior
Species: Mus musculus
Database: Gene Ontology annotations
Description: The behavior of an adult relating to the progression of that organism along the ground by the process of lifting and setting down each leg.
Identifier: GO:0007628
Synonyms: adult walking behaviour
Parent terms: is a adult locomotory behavior; is a walking behavior
Aspect: biological process
Evidence codes: IGI genetic interaction; IMP mutant phenotype

Genes annotated directly (49):
- Abhd12 (abhydrolase domain containing 12): acts upstream of or within, IMP PMID:23297193
- Abl2 (ABL proto-oncogene 2, non-receptor tyrosine kinase): acts upstream of or within, IMP PMID:9883720
- Agtpbp1 (ATP/GTP binding protein 1): acts upstream of or within, IMP PMID:16952463
- Arrb2 (arrestin, beta 2): involved in, IMP PMID:16051150
- Atg7 (autophagy related 7): acts upstream of or within, IMP PMID:16625205
- Cacna1a (calcium channel, voltage-dependent, P/Q type, alpha 1A subunit): acts upstream of or within, IMP PMID:10611370; IMP PMID:11160387; IMP PMID:11344116; IMP PMID:12401561; 7 more
- Cacna1c (calcium channel, voltage-dependent, L type, alpha 1C subunit): acts upstream of or within, IGI with Cacna1a PMID:9882694
- Cacnb4 (calcium channel, voltage-dependent, beta 4 subunit): acts upstream of or within, IMP PMID:10328888; IMP PMID:12223573; IMP PMID:7562514
- Cend1 (cell cycle exit and neuronal differentiation 1): acts upstream of or within, IMP PMID:20153830
- Chat (choline O-acetyltransferase): acts upstream of or within, IMP PMID:15820692
- Chd7 (chromodomain helicase DNA binding protein 7): acts upstream of or within, IMP PMID:16207732
- Cln8 (CLN8 transmembrane ER and ERGIC protein): acts upstream of or within, IMP PMID:10215924; IMP PMID:2061715; IMP PMID:3783318; IMP PMID:7668363; 2 more
- Cntn2 (contactin 2): acts upstream of or within, IMP PMID:18760366
- Ctns (cystinosis, nephropathic): acts upstream of or within, IMP PMID:17977621
- Dab1 (disabled 1): acts upstream of or within, IMP PMID:8875886
- Dmrt3 (doublesex and mab-3 related transcription factor 3): acts upstream of or within, IMP PMID:22932389
- Drd1 (dopamine receptor D1): acts upstream of or within, IGI with Drd3 PMID:12652349; IMP PMID:7954836; IGI with Drd2 PMID:9354330; IGI with Drd3 PMID:9354330
- Drd2 (dopamine receptor D2): acts upstream of or within, IMP PMID:7566118
- Efnb3 (ephrin B3): acts upstream of or within, IMP PMID:11182083; IMP PMID:12649481
- Enpp1 (ectonucleotide pyrophosphatase/phosphodiesterase 1): involved in, IMP PMID:22927960; IMP PMID:23798568; IMP PMID:24770645; IMP (part of response to dietary excess) PMID:25368121
- Epha4 (Eph receptor A4): acts upstream of or within, IMP PMID:12649481
- Fkrp (fukutin related protein): acts upstream of or within, IMP PMID:27627455
- Fxn (frataxin): acts upstream of or within, IMP PMID:14985441; IMP PMID:9405681
- Gbx1 (gastrulation brain homeobox 1): acts upstream of or within, IMP PMID:23418536; IMP PMID:24010020
- Glra1 (glycine receptor, alpha 1 subunit): acts upstream of or within, IMP PMID:17114051
- Glrb (glycine receptor, beta subunit): acts upstream of or within, IMP PMID:4323808
- Hexa (hexosaminidase A): acts upstream of or within, IMP PMID:14972652
- Hipk2 (homeodomain interacting protein kinase 2): acts upstream of or within, IMP PMID:17159989
- Htra2 (HtrA serine peptidase 2): acts upstream of or within, IMP PMID:8325640
- Idua (iduronidase, alpha-L): acts upstream of or within, IMP PMID:22580166
- Kcnj10 (potassium inwardly-rectifying channel, subfamily J, member 10): acts upstream of or within, IMP PMID:10908613; IMP PMID:17942730
- Kcnma1 (potassium large conductance calcium-activated channel, subfamily M, alpha member 1): acts upstream of or within, IMP PMID:15184377; IMP PMID:15194823
- Klhl1 (kelch-like 1): acts upstream of or within, IMP PMID:17005861
- Mapt (microtubule-associated protein tau): acts upstream of or within, IGI with Npc1 PMID:19074461
- Ndufs4 (NADH:ubiquinone oxidoreductase core subunit S4): acts upstream of or within, IMP PMID:26363424
- Npc1 (NPC intracellular cholesterol transporter 1): acts upstream of or within, IGI with Mapt PMID:19074461
- Oxr1 (oxidation resistance 1): acts upstream of or within, IMP PMID:22028674
- Pcdh15 (protocadherin 15): acts upstream of or within, IMP PMID:11124469
- Pmp22 (peripheral myelin protein 22): acts upstream of or within, IMP PMID:12359155
- Rnf170 (ring finger protein 170): acts upstream of or within, IMP PMID:26433933
- Scn1a (sodium channel, voltage-gated, type I, alpha): acts upstream of or within, IMP PMID:17537961; IMP PMID:17928448
- Scn8a (sodium channel, voltage-gated, type VIII, alpha): acts upstream of or within, IMP PMID:7670495
- Sptbn4 (spectrin beta, non-erythrocytic 4): acts upstream of or within, IMP PMID:1634998
- Trh (thyrotropin releasing hormone): acts upstream of or within, IGI with Cacna1a PMID:8719807
- Uchl1 (ubiquitin carboxy-terminal hydrolase L1): acts upstream of or within, IGI with Uchl3 PMID:11555633; IMP PMID:11555633; IMP PMID:3340629
- Uchl3 (ubiquitin carboxyl-terminal esterase L3 (ubiquitin thiolesterase)): acts upstream of or within, IGI with Uchl1 PMID:11555633
- Ulk4 (unc-51-like kinase 4): acts upstream of or within, IMP PMID:35522199
- Zic1 (zinc finger protein of the cerebellum 1): acts upstream of or within, IMP PMID:9412507
- Zmpste24 (zinc metallopeptidase, STE24): acts upstream of or within, IMP PMID:11923874
